H4K20me1_mammary epithelial cell_hg19_1
Homo sapiens, Harmonizome dataset ENCODE Histone Modification Site Profiles

Set type: histone modification site profile
Association: gene-histone modification site profile associations by modification of histone near gene in cell line
Measurement: histone DNA-binding by ChIP-seq

Genes (1290):
ABCA7, ABHD17A, ACAD9, ACAP3, ACHE, ACOX2, ACSM4, ACTA1, ACTB, ACTR1A, ADAM5, ADAMTS14, ADAMTS2, ADAMTSL3, ADCY5, ADCYAP1, ADD2, ADGRB2, ADHFE1, ADRA1A, ADRA2A, ADRA2B, ADRA2C, ADRB1, ADRB3,
ADSS1, AGTR2, AHNAK2, AHSA1, AKAP8L, AKIRIN1, ALDH1A2, ALDOB, ALK, ALOX5, ALOXE3, ALX4, AMDHD2, AMIGO1, ANGPT4, ANGPTL7, ANKHD1, ANKHD1-EIF4EBP3, ANKRD17, ANKRD18DP, ANKRD19P, ANKRD30BL, ANKRD34B, AOC2, AP2M1,
API5, APLP1, APRT, ARFGEF3, ARHGAP24, ARHGAP45, ARHGDIA, ARHGEF7, ARIH1, ARL6IP1, ARNT2, ARPP19, ASCL1, ASCL2, ASCL4, ASMT, ASXL3, ATF4, ATG2B, ATP5F1B, ATP5F1E, ATP6V0B, AZIN1, B3GALT4, B3GALT5-AS1,
B3GAT2, B4GALT5, BAIAP2L2, BAIAP3, BARHL1, BBS2, BCAM, BCCIP, BET1L, BHLHE22, BICDL1, BLVRB, BMP2K, BMP7, BOD1L2, BRICD5, BRINP1, BRPF1, BRWD1, BSX, BTG1, BTG3, BUB1B, BUB3, C11orf96,
C14orf180, C15orf40, C18orf32, C1orf52, C1QTNF4, C20orf204, C22orf39, C2CD4B, C8orf82, C9orf153, CA10, CAB39, CABP1, CACNA2D4, CACNG2, CALCB, CALR, CAMK2N2, CANX, CAPN10, CAPN9, CAPNS1, CASK, CASZ1, CATSPERQ,
CBARP, CBL, CBX7, CCDC177, CCDC183, CCDC70, CCDC8, CCDC85B, CCKBR, CCN1, CCN5, CCNF, CD151, CD1C, CD24, CD81, CDC20B, CDC27, CDC34, CDC42BPB, CDH15, CDH23, CDH24, CDK12, CDK5R2,
CDK9, CDKN1C, CDR2, CEBPB, CELF1, CELSR3, CENPB, CEP43, CEP95, CER1, CERS6, CFAP47, CFTR, CHAT, CHN2, CHRD, CHRDL2, CHRM4, CHRNA4, CHRNB2, CHST1, CHST7, CHST8, CHST9, CIB4,
CILP2, CISD1, CKB, CLASRP, CLC, CLDN2, CLDN3, CLEC4G, CLPTM1, CLU, CLVS1, CMTM5, CNIH2, CNOT1, COL4A3, COL4A4, COL5A3, COMP, COPRS, COQ10B, CPZ, CRB2, CRH, CRIM1, CRK,
CRLF1, CRYBA4, CSF1R, CSMD2, CSNK1G2, CSRNP1, CTNNA1, CYC1, CYCSP52, CYFIP2, CYP2E1, CYP4F3, CYTH2, D2HGDH, DACT1, DAPK2, DAPK3, DDAH2, DDIT4, DDN, DDX11L2, DDX21, DDX24, DDX31, DDX5,
DEXI, DGCR5, DGKE, DIO3, DIRAS2, DISC1, DLEU7, DLL4, DLX3, DLX4, DMRT1, DNER, DNM2, DOC2B, DOK6, DPYSL2, DRC5, DRGX, DRP2, DSCAM-AS1, DSCR10, DSE, DUSP1, DUSP26, EBF2,
EBF3, ECI1, EDN3, EEF1D, EEIG1, EFCC1, EFNA3, EFNA4, EHD4, EID1, EIF2A, EIF3J, EIF3M, EIF4A3, EIF4E3, ELAVL3, ELN, EMC10, EMILIN2, EMX2, ENTPD6, ENTREP2, EP300, EPM2AIP1, EPN1,
ERBB2, ERBB4, ESAM, ESF1, ESRP1, ETHE1, EXOC3L1, EXOC8, EXOSC6, FAAP100, FAM110C, FAM120AOS, FAM163A, FAM174B, FAM193A, FAM24A, FAM81A, FAM81B, FANK1, FAT2, FBLN5, FBRS, FBXL14, FBXO31, FBXO34,
FBXO42, FERD3L, FFAR2, FGD2, FGF3, FGF4, FIBCD1, FIGLA, FLJ44635, FLJ45079, FLT1, FOS, FOXB1, FOXC1, FOXE1, FOXG1, FOXJ1, FOXR2, FOXS1, FSCN2, FSTL3, FUBP1, FUBP3, FYTTD1, GABRD,
GADD45B, GAL3ST1, GALNT1, GALNT12, GALNT13, GALNT16, GAPDH, GARIN2, GARIN5A, GATA2, GATAD2B, GATD1, GBF1, GBGT1, GDAP1L1, GFRA1, GFRA4, GGTA1P, GHRLOS, GHSR, GIPC1, GLIS2, GLRX5, GLUD1, GLYR1,
GNA11, GNA13, GNAS, GNG10, GNG13, GP1BB, GPAA1, GPR12, GPR146, GPR158, GPR20, GPR26, GPR27, GPR45, GPR62, GPR75, GPR75-ASB3, GPR78, GPX4, GRB2, GREM1, GRID1, GRIK2, GRIK5, GRIN3A,
GRK2, GRM8, GSC, GSTP1, GTF3C4, GTPBP1, GUF1, GUSBP5, H1-4, H2AC6, H2AX, H2BC4, H2BC5, HACD4, HACL2, HAL, HBM, HBQ1, HDGFL3, HEATR3, HES4, HLA-DPB2, HLA-E, HMGN2, HNRNPA1,
HNRNPA1P10, HNRNPUL2, HNRNPUL2-BSCL2, HOXB9, HOXD13, HPCAL4, HRK, HS3ST6, HSF4, HSP90AA1, HSPA5, HTR1A, HTT, HTT-AS, HUNK, IARS1, IER3, IER5L, IFFO2, IFI27L1, IFNB1, IGFBP3, IGFBP5, IGFL1, IL13,
IL17C, IL17F, INA, INE2, INHBB, INPP5E, INSIG1, INSL4, INSM1, INSM2, INSRR, INTS1, IPMK, IPO7, IRF2BP1, IRF2BP2, IRS1, ITGA9, ITIH6, ITPK1-AS1, ITPRIP, IZUMO1, JPH3, JUN, JUNB,
KALRN, KARS1, KAT7, KCNA5, KCNA6, KCNC1, KCNG3, KCNH1, KCNH2, KCNH3, KCNH4, KCNIP2, KCNJ12, KCNN2, KCNQ1DN, KCNS3, KCTD12, KDSR, KIAA0513, KIAA1210, KIAA2013, KIF1B, KIF26A, KISS1R, KLC1,
KLF15, KLF4, KLHDC7B, KLHDC8A, KLK3, KLK4, KMT5B, KPNA2, KRABD3, KRT14, KRT6A, KRT8, KRT83, KRTAP13-1, KRTAP20-3, KRTAP25-1, KRTAP26-1, KTI12, KTN1, KTN1-AS1, L1CAM, LAMA2, LARGE1, LBX1, LDB3,
LDLRAD4, LGALS1, LGALS13, LGR5, LHB, LHFPL1, LHX2, LHX3, LHX9, LIME1, LINC00029, LINC00229, LINC00304, LINC00310, LINC00426, LINC00469, LINC00596, LINC00852, LINC01549, LINC01551, LINC02716, LINC02908, LINGO1, LINGO4, LMF1,
LMNA, LMNTD2, LOC100128361, LOC100132146, LOC100272217, LOC100287036, LOC100505666, LOC100506472, LOC100506548, LOC146513, LOC155060, LOC284395, LOC653486, LOC729603, LOC90834, LPO, LRFN5, LRIT2, LRRC14B, LRRC24, LRRC4, LRRC75A, LRRN1, LSMEM1, LTO1,
MAGI3, MAP1LC3B, MAPK8IP1, MAPK8IP3, MAPRE1, MARK3, MARS2, MASP1, MAST1, MATCAP1, MBTD1, MC3R, MCMBP, MECOM, MECP2, MEF2B, MEIS3, MFNG, MFSD11, MGAT3, MICALL2, MIR1-2, MIR100, MIR105-1, MIR1179,
MIR1225, MIR1227, MIR1231, MIR124-3, MIR1247, MIR1248, MIR1266, MIR1278, MIR1281, MIR1291, MIR133B, MIR141, MIR1469, MIR149, MIR1539, MIR17, MIR188, MIR18A, MIR1910, MIR1913, MIR199A1, MIR19A, MIR19B1, MIR203A, MIR203B,
MIR20A, MIR21, MIR22, MIR23AHG, MIR24-2, MIR27A, MIR2861, MIR296, MIR298, MIR3064, MIR31, MIR3158-1, MIR3158-2, MIR3160-1, MIR3160-2, MIR3176, MIR3182, MIR3187, MIR324, MIR339, MIR3609, MIR3648-1, MIR3651, MIR3663, MIR3665,
MIR3678, MIR3687-1, MIR3936, MIR3939, MIR3960, MIR4266, MIR4270, MIR4273, MIR4274, MIR4294, MIR4312, MIR4316, MIR4325, MIR4426, MIR4464, MIR4521, MIR4530, MIR4531, MIR4632, MIR4638, MIR4648, MIR4656, MIR4657, MIR4658, MIR4667,
MIR4681, MIR4700, MIR4712, MIR4713, MIR4745, MIR4746, MIR4749, MIR4764, MIR4779, MIR4800, MIR4804, MIR489, MIR5047, MIR532, MIR548AC, MIR548AE2, MIR548Q, MIR553, MIR570, MIR589, MIR590, MIR624, MIR626, MIR632, MIR636,
MIR638, MIR648, MIR661, MIR663A, MIR663B, MIR671, MIR7-1, MIR769, MIR9-1, MIR92A1, MIR939, MIR942, MIRLET7A1, MIRLET7F1, MITD1, MLH1, MOV10, MRFAP1, MRGPRX1, MRPL14, MRPS26, MSI1, MSRB2, MT2A, MTRNR2L3,
MVD, MXRA7, MYBPH, MYH11, MYL12A, MYLIP, MYO18A, MYO1G, NAALAD2, NAMPT, NCBP3, NCCRP1, NCOA3, NCOA6, NDEL1, NDUFAF5, NDUFB11, NDUFV3, NEFH, NEUROD1, NEUROG1, NEUROG2, NIT1, NKIRAS1, NKRF,
NKX2-1, NKX6-2, NLGN1, NMNAT2, NOP14-AS1, NOP16, NOTUM, NOVA2, NOXO1, NPAS1, NPB, NPDC1, NPLOC4, NPPA, NPPC, NPY, NPY2R, NRARP, NRGN, NT5DC3, NTN1, NTNG1, NTRK3, NUDT14, NXPE1,
OAZ1, OGA, ONECUT1, ONECUT3, OPRD1, OR13J1, OR1J1, OR1L8, OR56A1, OR8B8, ORC6, OSBPL3, OST4, P2RY11, P4HB, PALD1, PALM2AKAP2, PAPLN, PAQR3, PAQR4, PAQR6, PAX4, PCBP2, PCDH10, PCDHGC5,
PCM1, PCMT1, PCSK6, PDCD5, PDE1B, PDE3B, PDK4, PDLIM2, PDP1, PDXP, PDYN, PDZRN4, PFDN2, PFN1, PGAM1, PGAM2, PGAP3, PGR, PHF10, PHLDA1, PHLDA2, PHLDA3, PHRF1, PIAS3, PIM3,
PINX1, PITHD1, PITPNB, PIWIL2, PLA2G4B, PLAAT5, PLEKHD1, PLK3, PLK5, PLP2, PLXNA4, PNLIPRP1, PNMA1, PNMA2, POU4F1, POU4F3, PP14571, PPDPF, PPIF, PPM1B, PPM1D, PPM1G, PPM1N, PPP1R15A, PPP2R2C,
PPP4C, PRAG1, PRDM12, PRDM13, PRDM14, PRDM16, PRELID1, PRIMA1, PRLHR, PRMT1, PRMT8, PRO0611, PROK2, PROSER3, PRPH, PRR22, PRR5, PRRT4, PRSS33, PRSS50, PRTG, PSMA1, PSMA7, PSMD2, PSME4,
PTCHD1, PTGDS, PTGER3, PTOV1, PTPN5, PTPRCAP, PTPRD, PTTG1IP, PUM2, PUSL1, PVALB, PYDC1, PZP2P, RAB11FIP3, RAB24, RAB39A, RAB9B, RABGAP1L, RAD54L2, RANBP1, RANBP9, RASA3, RASD1, RASGRP2, RASSF7,
RAX2, RBM10, RBM15B, RBPMS2, RCOR1, RDH13, RDH16, REEP4, RESP18, RGMA, RHBDL3, RHOG, RIC8A, RIN1, RIOK3, RIOX1, RIPK3, RIPPLY1, RNF152, RNF182, RNF223, RNF31, RNF38, RNF4, ROBO3,
ROCK1P1, ROCK2, ROR2, RPL14, RPL15, RPL18A, RPL23, RPL38, RPL39, RPLP0, RPP14, RPS26, RPS3A, RPS6KA2, RPS6KA4, RSKR, RSL24D1, RSRP1, RTN2, RUBCN, RXFP3, RYR2, S100A6, SAFB, SAFB2,
SALL3, SAMD1, SAR1A, SARM1, SAXO4, SBF1, SCAPER, SCARNA1, SCARNA12, SCARNA15, SCARNA5, SCEL, SCG5, SCGB1C1, SCGB1D4, SCGB3A1, SCO2, SCRIB, SCT, SDF2L1, SEC14L2, SEC14L5, SEC23IP, SERP1, SERPINA10,
SERPINA4, SERPINA7, SESN2, SF3B1, SH2D7, SHANK3, SHISA2, SHLD2, SIGIRR, SIK2, SIM2, SKOR1, SLAIN1, SLC13A1, SLC16A10, SLC16A6, SLC18A2, SLC18A3, SLC1A2, SLC22A17, SLC23A3, SLC24A5, SLC25A1, SLC25A3, SLC25A5,
SLC25A5-AS1, SLC27A2, SLC27A4, SLC30A2, SLC32A1, SLC37A1, SLC38A8, SLC6A2, SLC6A3, SLC6A5, SLC75A1, SLCO4A1, SLCO5A1, SLIRP-OT1, SLIT1, SLITRK1, SMAD7, SMARCB1, SMIM5, SMTNL2, SNAI2, SNAP25, SNAPC2, SNAPC5, SNHG10,
SNHG7, SNORA10, SNORA11, SNORA15, SNORA16A, SNORA17A, SNORA17B, SNORA20, SNORA21, SNORA27, SNORA28, SNORA2C, SNORA31, SNORA36A, SNORA3B, SNORA4, SNORA41, SNORA44, SNORA48, SNORA51, SNORA53, SNORA55, SNORA56, SNORA5A, SNORA5B,
SNORA5C, SNORA6, SNORA61, SNORA62, SNORA63, SNORA64, SNORA67, SNORA68, SNORA69, SNORA71A, SNORA71B, SNORA79, SNORA81, SNORA84, SNORD10, SNORD110, SNORD111, SNORD111B, SNORD113-2, SNORD117, SNORD119, SNORD121B, SNORD15B, SNORD17, SNORD1A,
SNORD1B, SNORD1C, SNORD20, SNORD21, SNORD22, SNORD27, SNORD28, SNORD29, SNORD30, SNORD31, SNORD32A, SNORD33, SNORD34, SNORD35A, SNORD35B, SNORD36A, SNORD36C, SNORD38A, SNORD38B, SNORD42A, SNORD44, SNORD46, SNORD47, SNORD4A, SNORD4B,
SNORD50A, SNORD50B, SNORD51, SNORD52, SNORD56, SNORD57, SNORD58A, SNORD58B, SNORD58C, SNORD59A, SNORD59B, SNORD65, SNORD69, SNORD70, SNORD71, SNORD72, SNORD73A, SNORD76, SNORD77, SNORD78, SNORD79, SNORD80, SNORD81, SNORD82, SNORD83A,
SNORD83B, SNORD86, SNORD88B, SNORD88C, SNORD90, SNORD96B, SNORD97, SNORD98, SNORD99, SNX16, SOCS1, SOCS3, SORCS2, SOS2, SOX14, SOX17, SOX18, SOX8, SOX9, SP9, SPAG9, SPATA9, SPEF1, SPINDOC, SPON1,
SPRN, SPRTN, SPSB2, SPSB4, SPTB, SPTBN4, SQSTM1, SRCIN1, SRD5A2, SRI, SRRM3, SRSF4, SRSF6, SS18L1, SSTR5, STAT3, STK17A, STMN3, STRA13, SUMO2, SUMO3, SUSD3, SUSD5, SVOP, SYNGR1,
SYNGR2, SYT10, SYT5, SYT6, TAF15, TARDBP, TAS2R20, TBATA, TBC1D10B, TBC1D24, TBC1D3, TBC1D3F, TCHH, TCHHL1, TEAD4, TEF, TEKT4, TERF2IP, TERT, TGM3, THPO, THUMPD1, TIGD3, TIGD5, TLNRD1,
TLX1, TLX1NB, TLX2, TM7SF2, TMEM145, TMEM151A, TMEM176A, TMEM176B, TMEM181, TMEM215, TMEM216, TMEM239, TMEM245, TMEM26, TMEM59L, TMEM63B, TMPRSS6, TNFRSF12A, TNFRSF25, TNK2, TOMM5, TOPORS, TOR4A, TP73, TPI1,
TPM4, TRIB3, TRIM41, TRIM71, TRMT10C, TRMT2A, TSACC, TSHR, TSPAN14, TSPAN33, TSPYL1, TSSK3, TSSK4, TSTD1, TTC28-AS1, TTI2, TTYH1, TUBA8, TUBGCP6, TUFT1, UBA5, UBA52, UBC, UBE2B, UBE2G2,
UBE2J2, UBE2S, UBN1, UBQLN2, UBR3, UIMC1, UNC13C, UNC5D, UQCC5, UQCRB, UQCRBP1, UQCRFS1, UROS, UST, UTP18, UTP20, UTS2R, VENTX, VGLL2, VPS13C, VPS35, VSTM2A, VSTM2B, VSTM2L, VSTM4,
VSX2, VWA8, WDR20, WDR45B, WDR6, WDR97, WFDC1, WFIKKN1, WIPF1, WNT3A, WNT9B, WT1, WT1-AS, WWC1, XKR7, YJEFN3, YWHAH-AS1, ZACN, ZBED4, ZBTB32, ZBTB42, ZDHHC22, ZFAND1, ZFP36, ZFYVE28,
ZHX3, ZMIZ2, ZNF207, ZNF24, ZNF295-AS1, ZNF324, ZNF385A, ZNF394, ZNF579, ZNF804A, ZNF865, ZNRF1, ZRANB2-AS1, ZRSR2, ZSWIM8
